Organism: Homo sapiens
Source: Harmonizome dataset COSMIC Cell Line Gene Mutation Profiles
Set type: cell line
Association: gene-cell line associations by mutation of gene in cell line
Measurement: gene mutation by data aggregation

Genes (552):
TRAPPC8, PCSK1, ASIC4, TMED2, BCAT1, DNAJC5, PRRT2, NTPCR, FBLN2, EHHADH, TSC1, ATP13A5, RAB3IP, STAG3, TNP2, TRPV3, SGSM3, TMEM54, RNFT2, PMS1, RPTN, GOT2, NOD2, KHDRBS2, ENPP1,
ATP2A3, DRC11, MIA2, NECAP1, PRICKLE2, MRAP, TTLL12, PRAMEF2, LHX3, UTP18, RYR3, GSTM5, SLC34A2, MUC17, TPRA1, RXFP3, CBL, YEATS2, ABCA5, TMPRSS2, SDK1, CNTNAP3B, CYFIP1, U2AF1, TTN,
RIMBP2, MOGS, VPS13C, ARPC2, QRFPR, SDK2, ATP8B3, PRKAR1B, RALGDS, FMN2, ABCB4, FHIP2B, SLC30A8, PKD1L1, PAX6, PELP1, GRIP1, SIK3, AHNAK, WDR82, CACNA1S, CSNK2A2, GPSM2, UTS2B, OR52D1,
SPTY2D1, PCP2, TNS1, CDC42BPB, DSG3, NPHS2, NBPF9, KIF1A, JARID2, POFUT2, SDR42E1, DLAT, PRDM16, APC, PRKDC, CHD5, ICAM5, TLN2, SHANK3, NCOA6, EPS15L1, GEMIN5, SAAL1, ZNF561, GABRR2,
MKNK1, EIF3G, INTS6, FBXL19, DMBT1, LCN2, HSD17B1, DIPK1B, PCDHGB6, GLRX2, DSC2, ABCC6, GPRC5A, CSMD2, PUF60, NCAN, FCHSD2, TLE1, ARHGAP31, TMPRSS11B, PKN1, COL4A2, SPATA7, CYP21A2, HIPK4,
CCDC63, TMEM63C, DNAH9, KIF20A, SLC4A4, MYBPC2, DSEL, BICRA, ACMSD, ATAD2, USP47, RXFP4, MYH1, NWD2, APOBEC3C, KMT2C, BOD1L1, PTGS1, RIC3, ERMAP, CX3CL1, EHD2, CYP19A1, COL13A1, TBX21,
ANKRD28, OPRD1, CACNA1A, TG, MRO, SLC7A14, RANBP3L, RGS9, ITK, RGS7, BIRC6, ADARB2, GJA4, FAM47C, CACNG4, FAT1, H2BC17, PKP2, LRRN1, CEP152, RSF1, GBGT1, NFE2, PPP1R12B, RECQL,
LRRK2, EPPK1, CRAMP1, ZNF20, ZNF106, MAGEC1, OR8J3, PAX7, MTUS2, PHF2, PDZK1, NCF4, NLRP2, ADGRE5, PGRMC1, ACAD10, RLBP1, ARHGEF19, SLC25A1, KIAA1671, PNMA3, NR2E1, PSTPIP1, GJD4, CDC37,
LRFN2, IZUMO2, CACNA1E, GEM, ZNF501, UBR5, COL19A1, BCHE, RIMS2, MAP1B, DNAJB12, HLA-C, KCNMB2, SCLT1, CEP104, ING5, DHX34, ANGPTL6, SYNCRIP, ZBTB7A, TCP11L2, LCE1C, KDM6B, PUM2, MMP15,
UNC79, MUC5B, EAF2, SIPA1L2, TBX15, OR4F6, ULK1, NTN3, KANK2, TTC7B, RDM1, NUBP1, SLAIN2, EIF3B, PTPN7, ATAD3A, APOL1, BTBD2, PKD1L3, KIR2DS4, PNMA8B, ENPP6, ABCA13, GALNTL6, IL17A,
BRI3BP, HPS3, SSH1, PLB1, ZFPM1, FBN1, SUPT7L, JRKL, LGI4, NDST4, RAB36, OR6C1, ITLN2, CHL1, ZNF691, OR13C2, SLC12A7, CEP68, P2RX7, SOX11, IGSF10, ESYT1, ZBTB4, ZNF562, PARP10,
NDUFAF2, TRIM58, ARSB, TMEM177, SMPD3, EGFLAM, GRIA1, UFL1, TTC39B, LRP5, MAP1A, MYO1F, PCDH18, IFT70A, FN1, SPATA31D4, ANO8, ITGAM, ATXN2L, RBM10, RGS3, CYP4F11, DDX11, PACS1, OTOA,
CCDC14, TRIB3, OR14K1, OR2A25, NUTM2G, PDE4DIP, SEC24D, SSTR2, CHCHD5, KCNIP2, PHTF1, OBSCN, TRPM4, SUSD2, SLC4A7, TAS1R2, DNAH17, MGAM, PXDNL, PLEKHG3, MYO9A, ZNF732, TNNC1, MS4A8, COL6A3,
REM1, ELN, UBASH3A, ARFGAP3, TP53TG1, POLE3, CES5A, VPS52, AGA, DNAH1, SLC2A7, ATP8B1, CCT5, RIC8B, FCHO1, CBFA2T3, ZDHHC8, TENT5C, BNIPL, GRIK1, PIP5K1B, TRIOBP, PDCD6IP, AIRE, HK1,
SACK1A, ZNF335, LRRC53, AHSG, VWA3B, MLLT6, ADAM33, EXD1, COL27A1, OAS2, POLE, CDC6, ARMC6, SNW1, DIO2, LIMK1, NDUFA13, SPATA31D1, LDHAL6B, MYRIP, NTNG2, COX6A2, CASKIN2, ZNF85, FNDC1,
RC3H2, CACNA1H, UMODL1, NEK3, CCDC74B, ALOX15B, GRN, FBXO11, IL37, OR2L1P, SLC5A12, CDH1, FNDC3B, MAP2, ERCC6L2, GPR146, KLHL17, TAF4B, MS4A15, PCDH1, DIRAS2, RYR1, MTFR1, CMTM5, ADAM12,
OR2B2, ZNF292, TYR, HACD1, ACAN, SLC6A15, SCAI, ALMS1, NBPF10, DCT, EPHB2, PHTF2, SEMA6A, SLC25A15, MARCKS, ROCK2, PCSK4, CRIPAK, CHIC1, SPMAP2, COL20A1, TOP3B, SBF1, NLRP8, CXCL1,
NOTCH4, GASK1B, HRC, AFAP1L2, PRICKLE4, IRAK4, ZFAND2B, EFS, ADGRB1, CACHD1, USP45, PTK2B, SRSF12, FREM3, OSBPL6, NEMF, SLC12A5, SPRR2B, FAM91A1, HCLS1, ZNF333, FNDC3A, TSC2, ITPR2, RASSF9,
GPR158, ARHGAP10, NOC3L, VGLL3, GPBAR1, LY6G5C, MRPL36, NBEAL2, PPP3CC, CRYBG1, MS4A4E, SLC75A1, DISP3, NFATC2, POLQ, TSLIG3A, MUC4, ZNF419, TIGD7, DGKD, NYNRIN, ANKRD24, CARS2, MAN1C1, OSBPL5,
VCP, NLRP7, ROCK1, DDX49, CRELD1, BAIAP2, SECISBP2L, NDUFS1, SOWAHC, NBAS, HR, GOLGA8IP, SF1, B4GALNT1, SEMA6C, UBAP2L, SERPINH1, BIRC5, CACNA1C, MUC5AC, PLCH2, LAMA3, ZNF74, TPTE, KDM4C,
WDR88, KRTAP4-11, DNMT3L, CCKAR, SLC22A6, KLC4, PGM1, BANK1, AGO2, MEOX1, RAG1, SPC24, ZNF462, MAF, EPHB1, KCNJ12, ZNF185, TAC1, CYB5R5, SLC11A2, CLCA4, HDLBP, SHC2, KRTAP10-12, XKR3,
SKA2P1, MED24, STXBP5, ATF3, TSPAN8, PKD1, ARAP2, ANO7, NLRP4, TKT, LINGO4, GXYLT1, GGPS1, UBL4B, MUC16, CNGB3, FLT1, EPB41L3, BAHD1, PLXDC1, NPTX2, DDI2, SMYD1, IMPA1, YME1L1,
ALDH4A1, SERINC4

Set: NKM-1
